# cystinosis

Organism: Mus musculus
Source: Rat Genome Database disease ontology annotations
Evidence codes: IAGP association of genotype and phenotype; IMP mutant phenotype; ISO sequence orthology

A lysosomal storage disease characterized by the abnormal accumulation of cystine in the lysosomes. It follows an autosomal recessive inheritance pattern and that has material basis in mutations in the CTNS gene, located on chromosome 17.

Genes annotated directly (2):
- Ctns (cystinosis, nephropathic): IAGP from MouseDO; IMP PMID:12370309; ISO from OMIM; 6 more | susceptibility, ISO PMID:9537412 | treatment, ISO PMID:18578013
- Slc66a1 (solute carrier family 66 member 1): ISO from ClinVar PMID:25741868

Identifier: DOID:1064
Synonyms: CTNS; cystine diatheses; Cystine Diathesis; Cystine Disease; cystine diseases; Cystine Storage Disease
Parent terms: is a autosomal recessive disease; is a lysosomal storage disease
Child terms with annotated genes: Infantile Nephropathic Cystinosis (1); Cystinosis, Late-Onset Juvenile or Adolescent Nephropathic Type (1); Abderhalden-Kaufmann-Lignac Syndrome (1); Cystinosis, Ocular Nonnephropathic (1)
